Phenotype: response to psychosocial stress
Species: Danio rerio
Database: ZFIN single-gene phenotypes, by affected structure or process
Description: Any process that results in a change in state or activity of a cell or an organism (in terms of movement, secretion, enzyme production, gene expression, etc.) as a result of exposure to aversive or demanding psychological and social conditions that tax or exceed the behavioral resources of the organism.
Identifier: GO:1990911
Parent terms: is a multicellular organismal response to stress
Aspect: biological process

Genes whose perturbation gives this phenotype (1):
- shank3a (SH3 and multiple ankyrin repeat domains 3a): (decreased process quality) shank3a<zf4044/zf4044> ZDB-PUB-230702-32
